Organism: Dictyostelium discoideum
Source: Gene Ontology annotations
Aspect: molecular function
Evidence codes: IBA biological aspect of ancestor

Genes annotated directly (1):
- DDB_G0281695 (hypothetical protein): enables, IBA

GO term: cardiolipin phospholipase D activity
Catalysis of the reaction: a cardiolipin + H2O = a 1,2-diacyl-sn-glycero-3-phospho-(1'-sn-glycerol) + a 1,2-diacyl-sn-glycero-3-phosphate + H(+).
Identifier: GO:0035755
Parent terms: is a D-type glycerophospholipase activity
